spine apparatus assembly
Homo sapiens, Gene Ontology annotations

The aggregation, arrangement and bonding together of a set of components to form a spine apparatus.

Identifier: GO:1905355
Synonyms: spine apparatus formation
Parent terms: is a organelle assembly
Aspect: biological process
Evidence codes: IBA biological aspect of ancestor; IEA electronic annotation

Genes annotated directly (1):
- SYNPO (synaptopodin): involved in, IBA; IEA
